Organism: Canis lupus familiaris
Source: Gene Ontology annotations
Aspect: biological process
Evidence codes: IBA biological aspect of ancestor; IEA electronic annotation

Genes annotated directly (4):
- AGFG1 (ArfGAP with FG repeats 1): involved in, IBA; IEA
- AGFG2 (ArfGAP with FG repeats 2): involved in, IEA
- PYGO1 (pygopus family PHD finger 1): involved in, IBA; IEA
- PYGO2 (pygopus family PHD finger 2): involved in, IEA

Further genes annotated to more specific terms (7):
A0A8I3NQQ8, BRDT, CCER1, CHD5, TNP1, TNP2, TSSK6

GO term: spermatid nucleus differentiation
The specialization of the spermatid nucleus during the development of a spermatid into a mature male gamete competent for fertilization.
Identifier: GO:0007289
Synonyms: spermatid nuclear differentiation
Parent terms: is a nucleus organization; part of spermatid development
Child terms with annotated genes: spermatid nucleus elongation (1); sperm DNA condensation (6)
